# ZNF519 (zinc finger protein 519)

Organism: Homo sapiens
Source: ChEA3 tissue library, brain
Content: genes co-expressed with the factor in samples of this tissue

Co-expressed genes (300):
AL023806.1, TMEM212, KYNU, ADAM32, FAM241A, FRK, ZNF471, WDPCP, RPAP2, SULT1B1, XAF1, MIPOL1, CCDC125, NOPCHAP1, SHISA9, HTN1, TIGD1, MAB21L3, TRAPPC3L, FAM228B, ASTN2, RP11-536C10.3, ACOT11, CFAP69, KLRD1,
TMEM45A, FBXO15, MAGI2, MYLK3, ADAMTSL3, BLOC1S6, ATP10B, TBC1D8B, NEDD4, FSIP2, CYSLTR1, CFLAR, RP11-124L9.2, CCDC144A, SZT2, KIAA1328, ODF2L, ASB3, ZC3H11D, KCNE4, ATP9B, ANKRD36BP2, KPNA5, AKR1B15, INTU,
TPH2, GADL1, ANKRD36C, ERVW-1, FCRL5, SPTLC3, MORC4, ZSCAN30, CFAP54, REXO1L1P, SFT2D2, ABCA9, TMEM182, ANKRD36, SOD2, TCAF2, ACSM2A, CLN5, CAPS2, UNC80, ATXN3, CCDC144BP, REL, ARHGAP15, TTN,
ZNF638, CYP3A5, SPATA6L, KCNV1, CCDC122, RASEF, MCF2L2, DMD, B4GALNT2, CYB5R4, FAM153B, PARP15, CYP46A1, HLA-DQA1, ANKRD36B, RP11-749H20.3, RP11-153M7.3, RDH16, AP002962.1, ABCC9, MPV17L, C4BPB, CSMD1, IGFL4, BDP1,
PUS7L, ABCA6, SHPRH, RP11-484L7.2, AP000769.1, UGGT2, RGPD5, PCLO, SLFN12L, RP11-455G16.1, CSPG4P12, POTEC, NTRK3, ALPK1, SMG1P1, LINC02898, WTIP, HTN3, PCDHA4, TOGARAM2, NBEA, NXNL2, CPLANE1, ADGRB3, ORC4,
HYDIN2, LDHAL6CP, NAV3, CSMD3, PLEKHA5, ZNF37BP, ANKRD20A3P, TBC1D8, C8orf34, FTO, APOL4, SLC22A24, ABO, AHI1, HTRA4, WHAMMP2, SMG1, LHFPL5, DPY19L2, VPS13B, AC008072.1, DPY19L2P1, EPPIN, KLF8, ANKRD20A19P,
RGPD6, CATSPER2, BMS1P1, ZNF37A, CCDC144CP, CTD-2554C21.2, ZNF670-ZNF695, LRRC7, DMAC1P1, CCDC88A, SLC16A7, DNAJC10, PNISR, ERC2, ANKRD20A5P, HACE1, UBE3A, KCNB1, RP11-556G22.1, ACSM2B, C4orf50, NOS1, MBD5, DELEC1, SLC38A6,
RP11-10G15.4, GALR1, AGBL4, GXYLT1P3, EYS, CCDC169, FMN1, OPRM1, SYNE1, KALRN, OPHN1, PEAK1, SMG1P3, EFCAB6, ZNF736, TBC1D32, TEX35, CHD9, MCTP2, SRD5A1, CCDC30, ABHD12B, PCNT, GRIA2, AL596220.1,
GSTO2, FAM153A, FLRT2, TPTEP1, RP11-307A17.2, CENPC, RPS6KA5, ANKLE1, SLC22A25, CDKL5, DLGAP2, ZNF382, ZNF483, USP17L11, RYR2, MUC20, RP5-926E3.1, CNTNAP3B, DPY19L2P2, OLA1P3, GLB1L3, HELB, GRM7, NPIPA7, IMPDH1P11,
PTPN4, LCLAT1, MYORG, STXBP5L, TECRL, DGKA, USP17L2, STK3, HSD17B2, PLCB1, SLC14A2, CCDC180, RP11-47I22.4, GRIK2, PGBD2, CCSER1, PLA2G7, USP17L24, USP17L25, USP17L26, HERC1, UBR3, CYB5R5, HLA-V, GOLGA8A,
MROH7, KIR3DX1, DNAH7, DNM1P51, NRXN1, TFPI, PCM1, RP1-130L23.1, CEP290, CPN2, RGPD8, COL24A1, R3HDM1, ZNF280D, DYNAP, POLR2J3, ASPA, MLIP, RP11-568K15.1, FAM153CP, VPS13C, KMT2E, RP1-76C18.1, EPHA6, RP11-118G23.4,
TAC4, FAM47E, JMJD1C, ANKRD20A1, MTUS2, TLK1, ANKRD26, RP11-216M21.1, NPAP1, SLC22A8, CTCFL, CACNB4, USP33, CCDC57, CDH9, SLC4A10, RSRP1, NFAT5, DIP2C-AS1, NPIPB5, SLC24A4, NEK10, RNPC3, SEPTIN7P2, ANKRD30B
